Organism: Homo sapiens
Source: miEAA, NPInter mature

microRNAs (2):
hsa-miR-331-3p, hsa-miR-505-3p

microRNA set: ANKRD13D
